Organism: Mus musculus
Source: miEAA, NPInter mature

microRNAs (4):
mmu-miR-290a-5p, mmu-miR-292a-5p, mmu-miR-293-5p, mmu-miR-190a-5p

microRNA set: NONMMUG016638
